SCRT2 (scratch family transcriptional repressor 2) (part 1 of 2)
Homo sapiens, GTRD 20.06

Method: at least one ChIP-seq meta-cluster of the factor in the promoter, -1000 to +100 bp from the transcription start site

Bound genes (3400):
A1BG-AS1 AADAT AARS1 AARSD1 ABCA17P ABCC13 ABCC3 ABCC4 ABCD3 ABCD4 ABCE1 ABHD13 ABHD14A ABHD14A-ACY1 ABHD14B ABHD15 ABHD17B ABHD8 ABR AC004825.2 AC004839.2 AC005005.3 AC005332.4 AC005786.2 AC006538.3
AC007250.1 AC007493.2 AC007496.1 AC007881.3 AC009097.4 AC009118.2 AC009163.6 AC009309.1 AC009560.1 AC010327.5 AC010834.1 AC011363.1 AC011731.1 AC015802.5 AC015912.3 AC015967.1 AC016405.2 AC016831.6 AC016876.3 AC017006.1 AC018521.6 AC019130.1 AC020558.1 AC020658.2 AC020661.4
AC020922.3 AC020978.4 AC022098.4 AC022144.1 AC022182.1 AC022431.1 AC022613.2 AC022784.3 AC023034.2 AC023347.1 AC023790.2 AC024267.6 AC024909.1 AC025257.1 AC025539.1 AC026124.2 AC027290.1 AC034102.6 AC034187.1 AC055811.1 AC064801.1 AC068205.2 AC069079.1 AC069185.1 AC069213.1
AC069234.2 AC069366.2 AC073842.1 AC073896.4 AC078883.2 AC078929.1 AC079305.1 AC079313.2 AC079362.1 AC084211.1 AC087164.1 AC087623.3 AC092422.1 AC092611.3 AC092747.4 AC093152.1 AC093297.2 AC093424.1 AC096536.2 AC097639.1 AC099811.5 AC103724.3 AC105275.2 AC105429.1 AC106782.5
AC106820.4 AC108058.1 AC108482.1 AC110716.1 AC112907.3 AC114271.1 AC119677.1 AC124067.1 AC125494.1 AC127024.2 AC134508.1 AC135050.5 AC138207.4 AC139493.2 AC147067.1 AC148477.2 AC243571.2 AC243965.2 AC244197.2 AC244517.4 AC245140.2 AC253536.3 AC253536.6 ACACB ACADL
ACADVL ACBD4 ACE ACLY ACOX3 ACSBG2 ACSL3 ACSL6 ACSM6 ACSS3 ACTG1P25 ACTMAP ACTR1A ADAMTS19 ADAMTS3 ADAMTS7P4 ADAMTSL3 ADARB1 ADCY6 ADCY9 ADGRF4 ADGRG1 ADGRL1-AS1 ADGRV1 ADIPOR1
ADIRF ADNP ADORA2A ADORA2B ADRA1A ADRB3 ADRM1 AEBP1 AFDN AFF1 AFF3 AGAP1 AGAP2 AGAP3 AGO3 AGPAT4 AGRN AHI1 AHI1-DT AHNAK AIF1L AIFM1 AIFM2 AIG1 AK4
AK5 AK6 AK7 AK9 AKAP19 AKAP2 AKAP6 AKAP7 AL022318.1 AL023806.1 AL024474.2 AL031668.1 AL035415.1 AL035701.1 AL049648.1 AL080276.2 AL117335.1 AL118558.3 AL133304.2 AL137779.1 AL137856.1 AL139286.2 AL157392.3 AL158801.3 AL161421.1
AL161937.1 AL163953.1 AL163974.1 AL353801.3 AL355303.1 AL355314.1 AL359317.1 AL365436.2 AL390816.2 AL392046.1 AL392172.1 AL445490.1 AL450306.1 AL450344.3 AL512791.1 AL590483.2 AL591167.1 AL645608.1 AL645939.4 AL683807.2 ALCAM ALDH18A1 ALDH1L1 ALDH1L1-AS2 ALDH3A2
ALK ALKBH2 ALPK2 AMDHD1 AMER2 AMH AMOT AMPD2 AMY2B ANAPC10 ANAPC2 ANAPC4 ANK3 ANKHD1 ANKHD1-DT ANKHD1-EIF4EBP3 ANKLE2 ANKMY1 ANKRD28 ANKRD31 ANKRD54 ANKRD6 ANKRD65 ANO2 ANTXR2
ANXA10 ANXA4 ANXA9 AOPEP AP000769.2 AP000894.4 AP001363.2 AP001453.1 AP001625.2 AP001972.4 AP002807.1 AP003119.1 AP1M1 AP1S2 AP3B2 AP3M2 AP3S1 AP4B1 AP4M1 APBB3 APC2 APEH APH1B APLF APLP1
APLP2 APOA5 APOBEC3D APOLTP APP APPL2 AQP4 AR ARAP1 ARF1 ARF4 ARFRP1 ARG2 ARHGAP12 ARHGAP24 ARHGAP26 ARHGAP44 ARHGAP44-AS1 ARHGEF17-AS1 ARHGEF37 ARHGEF38 ARHGEF40 ARID1A ARID1B ARID2
ARID3A ARID4A ARIH1 ARL14EPL ARL3 ARL4A ARL6 ARL8A ARMC5 ARMC6 ARMH4 ARNT ARRDC1 ARRDC2 ARRDC3 ASF1B ASIC1 ASIC4 ATAD2 ATF1 ATF3 ATF6B ATG12 ATG13 ATG14
ATG2A ATG4A ATG4C ATG5 ATG9B ATL2 ATOSA ATP10B ATP11B ATP13A2 ATP23 ATP2A3 ATP2B2-IT1 ATP2B3 ATP2B4 ATP2C2 ATP5F1B ATP5F1E ATP5MC2 ATP5MC3 ATP6V0A4 ATP6V0E2 ATP6V0E2-AS1 ATP6V1C2 ATP6V1D
ATP6V1G2 ATP6V1G2-DDX39B ATP8B4 ATRX ATXN7L1 AUP1 AURKA AVPR1B AVPR1B-DT AXDND1 AXIN2 B3GALT5 B3GALT9 BAALC BACE1 BAG1 BAIAP2L1 BAIAP3 BANF1 BAP1 BATF3 BBOX1 BBS4 BCAP29 BCAR1
BCAR3 BCAT2 BCL11B BCL2L2 BCL2L2-PABPN1 BCL3 BCL6 BCS1L BEGAIN BEST1 BEST2 BFSP1 BHLHE40 BIK BIRC3 BISPR BLCAP BLMH BLTP1 BMP8B BMX BNC2 BNIP5 BOD1 BOLA1
BPNT1 BPTF BRD1 BRF1 BRF2 BRME1 BROX BST2 BTBD9 BTK C11orf52 C11orf68 C15orf62 C16orf46 C19orf38 C1GALT1 C1QL2 C1QTNF1 C1QTNF6 C2CD2L C2orf15 C2orf42 C4orf36 C6orf132 C6orf136
C6orf15 C8G C8orf44 C9orf85 CA12 CAAP1 CABYR CACNA1A CACNA1B-AS2 CACNA1E CACNA1G CACNA2D1 CACNA2D3 CACNB2 CACNG6 CACUL1 CADM1 CADPS2 CALML4 CALY CAMK1G CAMKMT CAP1P2 CAPN1 CAPN10-DT
CAPRIN2 CAPS2 CAPSL CAPSL-DT CARD8 CARD8-AS1 CARHSP1 CARHSP1-DT CARTPT CASP3 CASP6 CASP8 CASP8AP2 CAST CASTOR2 CASTOR3P CASZ1 CAT CATSPERG CATSPERQ CBARP CBFA2T3 CBFB CBLB CBX8
CC2D1B CCBE1 CCDC102B CCDC107 CCDC112 CCDC12 CCDC134 CCDC138 CCDC140 CCDC146-AS1 CCDC150 CCDC154 CCDC159 CCDC163 CCDC190 CCDC191 CCDC3 CCDC33 CCDC33-AS1 CCDC38 CCDC39-AS1 CCDC42 CCDC47 CCDC54 CCDC86
CCDC88A CCDC91 CCDC97 CCL15 CCL20 CCL3-AS1 CCM2 CCNC CCNI CCNL1 CCNL2 CCNQ CCNYL2 CCSAP CCT3 CCT6B CD37 CD46 CD5 CD53 CD9 CDC37 CDC40 CDC42EP3 CDC42SE2
CDC45 CDCA7L CDCA8 CDH1 CDH15 CDHR3 CDIPT CDK13 CDKL1 CDKL5 CDKN2C CDKN2D CDS1 CDYL2 CEACAM7 CEBPB-AS1 CEBPZOS CELA3A CELA3B CENPH CENPL CENPN CENPT CEP112 CEP170B
CEP192P1 CEP41 CERKL CFAP184-OT1 CFAP251 CFAP298 CFAP43 CFAP73 CFLAR CGN CHAF1A CHAT CHCHD3 CHD1 CHD5 CHD9 CHIA CHIC2 CHID1 CHMP2A CHMP4B CHMP4C CHMP5 CHMP7 CHRAC1
CHRNB1 CHST11 CHSY1 CHSY3 CHTF18 CIAO1 CIB4 CIC CINP CIRBP CIRBP-AS1 CIRSR CITED4 CIZ1 CLCN6 CLDN4 CLDN9 CLIC1 CLINT1 CLK2 CLK3 CLN8 CLN8-AS1 CLP1 CLTCL1
CLU CLYBL CMC2 CMIP CMTM3 CMTM8 CNIH3 CNIH3-AS2 CNKSR2 CNN3 CNNM3 COA4 COA5 COBLL1 COG4 COG6 COL18A1 COL20A1 COL25A1 COL25A1-DT COL4A2 COL4A4 COL8A1 COL9A3 COMMD1
COMMD10 COPB1 COPS9 COQ10A COQ8A COQ9 CORO1C CORO6 COX11 COX15 CP CPED1 CPLANE1 CPLANE2 CPLX2 CPNE1 CPNE3 CPNE4 CPVL CPZ CRACD CRAMP1 CRAT CREB5 CREBZF
CRELD1 CREM CRIPTO CRLS1 CRMP1 CROCC CROCC2 CROCCP2 CROCCP3 CRTAP CRTC2 CRTC3 CRYAB CRYBB3 CRYBG2 CRYBG3 CRYGS CRYL1 CS CSDE1 CSGALNACT2 CSNK1A1 CSNK1D CSNK1E CSNK1G2
CSRNP3 CSRP1 CST6 CSTF1 CSTF3 CSTF3-DT CT75 CTBP1 CTDSP1 CTDSPL2 CTLA4 CTNNA1 CTNNA2 CTNNB1 CTSB CTXN1 CTXND2 CUEDC1 CUL4A CUL4B CUL9 CWC27 CXCL3 CYB5B CYBC1
CYGB CYP19A1 CYP2T1P CYP2U1-AS1 CYP4A44P CYP4F22 CYP4F8 CYP4V2 CYP4X1 CYSTM1 CYTH1 DAB1 DAG1 DAPK2 DAPL1 DARS1 DARS1-AS1 DARS2 DAZAP1 DAZAP2 DBNDD2 DCAF10 DCAF6 DCBLD2 DCDC2
DCDC2B DCLK3 DDAH2 DDB1 DDERMMAL DDIAS DDIT4L DDR1 DDX18 DDX39A DDX42 DDX5 DDX54 DEAF1 DECR1 DEGS2 DENND1A DENND2B DENND2D DENND6A-DT DGAT2 DGAT2-DT DGKD DGKE DHCR7-DT
DHH-AS1 DHRS11 DHRS9 DHX30 DIAPH1 DIAPH3 DIP2B DIPK2A DIS3L DIS3L-AS1 DIS3L2 DIXDC1 DKC1 DKK1 DKK3 DLAT DLEU2 DLG1 DLL4 DMPK DMTN DNAAF1 DNAAF3 DNAAF9 DNAH2
DNAH6 DNAI4 DNAJA2 DNAJA4 DNAJB12 DNAJB2 DNAJB4 DNAJB6 DNAJB9 DNAJC10 DNAJC11 DNAJC18 DNAJC19 DNAJC8 DNASE1 DNM3 DNMT1 DOC2A DOCK8 DOP1A DPAGT1 DPH7 DPP3 DPY19L2 DPY19L2P1
DR1 DRAP1 DRC12 DRC2 DRC3 DSE DSEL-AS1 DST DTD1 DTWD1 DTX2 DTX4 DUS1L DUSP16 DUSP18 DUSP6 DYNC1H1 DYNC1LI2 DYNC2I1 DYNC2I2 DZIP1L E2F1 E2F5 E2F7 EAF2
EARS2 EBNA1BP2 ECEL1 ECI1 ECSIT EDA EEF1A1 EFCAB10 EFCAB12 EFCAB14 EFCAB5 EFCAB7 EFHC1 EFL1 EFNA5 EGLN2 EGR3 EHF EHMT1 EID2B EIF1AD EIF2AK3 EIF2AK4 EIF2B1 EIF2B5
EIF3D EIF3I EIF3L EIF3M EIF4A2 EIF4E2 EIF4E3 EIF4ENIF1 EIF4G2 EIF5 EIF6 ELF1 ELL3 ELMO1 ELMOD2 ELP5 EMC10 EML2-AS1 EML4 EML4-AS1 EML6 EMX1 ENAH ENDOV ENKUR
ENO1 ENO1-AS1 ENO3 ENOSF1 ENPP7 ENSG00000004866 ENSG00000105793 ENSG00000124224 ENSG00000130703 ENSG00000133961 ENSG00000140650 ENSG00000145075 ENSG00000145391 ENSG00000146147 ENSG00000154874 ENSG00000156273 ENSG00000159216 ENSG00000165121 ENSG00000166104 ENSG00000168852 ENSG00000173366 ENSG00000175741 ENSG00000176700 ENSG00000177337 ENSG00000182621
ENSG00000186184 ENSG00000186301 ENSG00000186369 ENSG00000186448 ENSG00000186854 ENSG00000187812 ENSG00000201474 ENSG00000204060 ENSG00000204121 ENSG00000205464 ENSG00000206145 ENSG00000206828 ENSG00000213513 ENSG00000213877 ENSG00000213981 ENSG00000215105 ENSG00000215878 ENSG00000216378 ENSG00000216519 ENSG00000217539 ENSG00000217801 ENSG00000218283 ENSG00000220804 ENSG00000222744 ENSG00000223475
ENSG00000223478 ENSG00000223734 ENSG00000223741 ENSG00000223768 ENSG00000223791 ENSG00000223813 ENSG00000223935 ENSG00000224157 ENSG00000224302 ENSG00000224312 ENSG00000224614 ENSG00000224906 ENSG00000225205 ENSG00000225386 ENSG00000225401 ENSG00000225427 ENSG00000225447 ENSG00000225463 ENSG00000225511 ENSG00000225513 ENSG00000225760 ENSG00000226314 ENSG00000226419 ENSG00000226472 ENSG00000226683
ENSG00000226853 ENSG00000226987 ENSG00000227201 ENSG00000227505 ENSG00000227540 ENSG00000228055 ENSG00000228426 ENSG00000228624 ENSG00000228750 ENSG00000228782 ENSG00000228791 ENSG00000228903 ENSG00000228933 ENSG00000228962 ENSG00000229052 ENSG00000229097 ENSG00000229167 ENSG00000229473 ENSG00000229666 ENSG00000229766 ENSG00000229932 ENSG00000229999 ENSG00000230005 ENSG00000230035 ENSG00000230124
ENSG00000230373 ENSG00000231424 ENSG00000231441 ENSG00000231613 ENSG00000231655 ENSG00000231743 ENSG00000231933 ENSG00000232298 ENSG00000232352 ENSG00000232445 ENSG00000232874 ENSG00000232909 ENSG00000232912 ENSG00000233268 ENSG00000233492 ENSG00000233509 ENSG00000233609 ENSG00000233613 ENSG00000233661 ENSG00000234177 ENSG00000234336 ENSG00000234494 ENSG00000234570 ENSG00000234695 ENSG00000234721
ENSG00000235159 ENSG00000235166 ENSG00000235214 ENSG00000235237 ENSG00000235361 ENSG00000235501 ENSG00000235550 ENSG00000235628 ENSG00000235848 ENSG00000236008 ENSG00000236056 ENSG00000236244 ENSG00000236269 ENSG00000236473 ENSG00000236519 ENSG00000236714 ENSG00000237021 ENSG00000237092 ENSG00000237380 ENSG00000237863 ENSG00000238166 ENSG00000238221 ENSG00000240338 ENSG00000241489 ENSG00000241621
ENSG00000241907 ENSG00000241985 ENSG00000242267 ENSG00000242573 ENSG00000242660 ENSG00000242814 ENSG00000244490 ENSG00000244619 ENSG00000244649 ENSG00000245059 ENSG00000245552 ENSG00000245694 ENSG00000246323 ENSG00000247735 ENSG00000248702 ENSG00000248846 ENSG00000248916 ENSG00000249002 ENSG00000249071 ENSG00000249116 ENSG00000249284 ENSG00000249286 ENSG00000249421 ENSG00000249514 ENSG00000249515
ENSG00000249650 ENSG00000249743 ENSG00000249898 ENSG00000250039 ENSG00000250325 ENSG00000250343 ENSG00000250522 ENSG00000250622 ENSG00000250770 ENSG00000250886 ENSG00000251151 ENSG00000251187 ENSG00000251450 ENSG00000253217 ENSG00000253320 ENSG00000253477 ENSG00000253582 ENSG00000253623 ENSG00000253820 ENSG00000254328 ENSG00000254553 ENSG00000254879 ENSG00000254884 ENSG00000254929 ENSG00000255050
ENSG00000255339 ENSG00000255401 ENSG00000255517 ENSG00000255749 ENSG00000255790 ENSG00000256083 ENSG00000256098 ENSG00000256196 ENSG00000256211 ENSG00000256377 ENSG00000256861 ENSG00000257043 ENSG00000257129 ENSG00000257135 ENSG00000257302 ENSG00000257403 ENSG00000257433 ENSG00000257808 ENSG00000258036 ENSG00000258086 ENSG00000258101 ENSG00000258104 ENSG00000258611 ENSG00000258623 ENSG00000258653
ENSG00000258675 ENSG00000258748 ENSG00000258754 ENSG00000258999 ENSG00000259066 ENSG00000259084 ENSG00000259115 ENSG00000259372 ENSG00000259404 ENSG00000259572 ENSG00000259595 ENSG00000259685 ENSG00000259753 ENSG00000260493 ENSG00000260657 ENSG00000260778 ENSG00000260924 ENSG00000260992 ENSG00000261303 ENSG00000261471 ENSG00000261559 ENSG00000261635 ENSG00000261759 ENSG00000262048 ENSG00000262147
ENSG00000262560 ENSG00000262583 ENSG00000264148 ENSG00000264300 ENSG00000264630 ENSG00000264920 ENSG00000265451 ENSG00000266009 ENSG00000266202 ENSG00000266575 ENSG00000266865 ENSG00000267110 ENSG00000267199 ENSG00000267314 ENSG00000267318 ENSG00000267348 ENSG00000267395 ENSG00000267452 ENSG00000267658 ENSG00000267725 ENSG00000267740 ENSG00000267767 ENSG00000267779 ENSG00000268266 ENSG00000268784
ENSG00000268889 ENSG00000269388 ENSG00000269546 ENSG00000270024 ENSG00000270090 ENSG00000270249 ENSG00000270393 ENSG00000270419 ENSG00000270504 ENSG00000270604 ENSG00000270811 ENSG00000270866 ENSG00000270896 ENSG00000271587 ENSG00000271784 ENSG00000271857 ENSG00000271888 ENSG00000271918 ENSG00000271949 ENSG00000272160 ENSG00000272384 ENSG00000272459 ENSG00000272752 ENSG00000272762 ENSG00000273049
ENSG00000273155 ENSG00000273265 ENSG00000273654 ENSG00000273961 ENSG00000274346 ENSG00000274396 ENSG00000274430 ENSG00000274836 ENSG00000274864 ENSG00000275017 ENSG00000275688 ENSG00000275981 ENSG00000276362 ENSG00000276426 ENSG00000276496 ENSG00000276784 ENSG00000276805 ENSG00000277527 ENSG00000277694 ENSG00000277752 ENSG00000277986 ENSG00000278039 ENSG00000278180 ENSG00000278334 ENSG00000278957
ENSG00000278963 ENSG00000278979 ENSG00000278997 ENSG00000279025 ENSG00000279040 ENSG00000279136 ENSG00000279306 ENSG00000279320 ENSG00000279329 ENSG00000279339 ENSG00000279354 ENSG00000279393 ENSG00000279599 ENSG00000279821 ENSG00000279850 ENSG00000279852 ENSG00000279957 ENSG00000279982 ENSG00000280110 ENSG00000280186 ENSG00000280187 ENSG00000280265 ENSG00000280419 ENSG00000280440 ENSG00000280571
ENSG00000281593 ENSG00000281781 ENSG00000282527 ENSG00000282774 ENSG00000282996 ENSG00000283219 ENSG00000283273 ENSG00000283515 ENTPD1 EOLA1-DT EP300 EPC2 EPCAM EPDR1 EPHX3 EPM2A EPM2AIP1 EPPK1 EPS8 EPS8L2 EPYC ERBB2 ERBB3 ERCC1 ERFE
ERI3 ERICH1 ERLIN1 ERVK3-1 ESRP2 ESYT1 ETFA ETS1-AS1 ETV1 EVC2 EXD2 EXOC4 EXOSC1 EXOSC10 EXOSC3 EXOSC7 EXTL3 EXTL3-AS1 F12 F7 FAAH FADD FADS1 FADS2 FADS3
FAF1 FAF2 FAH FAM110C FAM111A FAM111A-DT FAM131A FAM131C FAM135A FAM149A FAM169A FAM169BP FAM174B FAM193B FAM199X FAM204A FAM20A FAM222A-AS1 FAM227B FAM76A FANCG FANCL FARP2 FARS2 FARSA-AS1
FASTKD4 FAXC FBXL12 FBXL14 FBXL16 FBXL18 FBXL22 FBXL7 FBXL8 FBXO16 FBXO25 FBXO27 FBXO32 FBXO5 FBXW10B FBXW2 FBXW5 FCGRT FCHO2 FCHSD1 FCSK FDFT1 FDPS FEZF1 FEZF1-AS1
FGD5 FGD5P1 FGF1 FGF13 FGF13-AS1 FGF14-AS2 FGF17 FGF9 FGFR1 FGFR3 FGFRL1 FHAD1 FHIP2B FHL1P1 FIBCD1 FIG4 FIGNL1 FITM2 FKTN FLJ13224 FLNA FLYWCH1-AS1 FMN1 FMO1 FMO5
FNDC3B FNIP2 FNTB FOCAD FOXO3 FOXO4 FOXP1 FOXP2 FOXP4 FPGS FRA10AC1 FREM2 FRMD4B FRMD6 FRYL FSD2 FUBP1 FUNDC2 FUZ FXR1 FXYD1 FXYD3 FXYD6 FXYD6-AS1 FXYD6-FXYD2
G3BP1 GABRB3 GABRE GAD1 GAL3ST3 GALE GALNS GALNT14 GALNT15 GALNT8 GALR3 GAPDHP53 GARIN2 GARIN5A GARNL3 GASK1A GAU1 GBA1 GCH1 GCN1 GDI1 GDPD2 GDPD3 GEM GET4
GGA1 GGA2 GGCTP1 GGT1 GINS3 GIPC2 GIT1 GJA5 GJB6 GKAP1 GKN1 GLIPR1L2 GLRX2 GLRX5 GLTP GLUD1P2 GLYR1 GMEB2 GMNC GMPR2 GMPS GNA11 GNAI2 GNAS GNAT1
GNAT2 GNAZ GNB2 GNG10 GNG4 GNPNAT1 GNPTG GOLGA5 GOLGA7B-DT GORAB GORAB-AS1 GPAT4 GPBP1L1 GPC1 GPC5-AS1 GPD1 GPD2 GPI GPR156 GPR158 GPR176 GPR176-DT GPR180 GPR199P GPRC5A
GPRC5C GPS1 GPX7 GRAMD1A GRAMD1C GRAMD2B GRAMD4 GRB10 GREB1 GREB1L GRHL3 GRIN3A GRK6 GRM4 GSE1 GSTM2 GSTP1 GTF2H3 GTF2IP4 GTF3A GTF3C1 GTPBP1 GUCD1 GUCY1A1 GUF1
